# PMC4730344 F2

Organism: Homo sapiens
Source: Enrichr library PFOCR Pathways 2023
Set type: genes read from a pathway figure of a published paper
Resource: https://pfocr.wikipathways.org/

Genes (9):
APAF1, BAX, BCL2, CDK2, CDK4, CDK6, FADD, ID1, RB1

Study: PMC4730344
